maintenance of mitochondrion location
Danio rerio, Gene Ontology annotations

Any process in which a mitochondrion is maintained in a specific location within a cell and prevented from moving elsewhere.

Identifier: GO:0051659
Synonyms: maintenance of mitochondria localization
Parent terms: is a mitochondrion localization; is a maintenance of organelle location
Aspect: biological process
Evidence codes: IGI genetic interaction; IMP mutant phenotype

Genes annotated directly (2):
- snpha (syntaphilin a): acts upstream of or within positive effect, IGI with snphb (occurs in axonal growth cone) PMID:31481398; IMP (occurs in axonal growth cone) PMID:31481398
- snphb (syntaphilin b): acts upstream of or within positive effect, IGI with snpha (occurs in axonal growth cone) PMID:31481398; IMP (occurs in axonal growth cone) PMID:31481398
